# 3'-phosphoadenosine 5'-phosphosulfate binding

Organism: Gallus gallus
Source: Gene Ontology annotations
Aspect: molecular function
Evidence codes: IEA electronic annotation

Binding to 3'-phosphoadenosine 5'-phosphosulfate (PAPS), a naturally occurring mixed anhydride. It is an intermediate in the formation of a variety of sulfo compounds in biological systems.

Genes annotated directly (1):
- CHST15 (carbohydrate sulfotransferase 15): enables, IEA

Identifier: GO:0050656
Synonyms: 3'-phosphoadenosine 5'-phosphosulphate binding; 3'-phosphoadenylyl-sulfate binding; adenosine 3'-phosphate 5'-phosphosulfate binding; PAPS binding; phosphoadenosine phosphosulfate binding
Parent terms: is a adenyl ribonucleotide binding; is a anion binding; is a sulfur compound binding
